# Drug-Induced Nephropathy

Organism: Homo sapiens
Source: Harmonizome dataset DisGeNET Gene-Disease Associations
Set type: disease
Association: gene-disease associations curated from genetic association studies
Measurement: genetic association by data aggregation from genome-wide association and other genetic association studies

Genes (11):
FABP4, CLU, NBAS, ALB, SCN7A, HAVCR1, SLC5A2, NAGLU, CASP3, OGA, CST3

Link: https://www.disgenet.org/browser/0/1/0/C1404837
